BCL11B
Homo sapiens, miEAA, NPInter mature

microRNAs (31):
hsa-miR-1257 hsa-miR-126-3p hsa-miR-16-1-3p hsa-miR-200b-3p hsa-miR-200c-3p hsa-miR-2116-3p hsa-miR-218-1-3p hsa-miR-22-3p hsa-miR-26b-3p hsa-miR-337-3p hsa-miR-33b-3p hsa-miR-342-3p hsa-miR-34a-3p hsa-miR-34c-3p hsa-miR-371a-3p hsa-miR-375-3p hsa-miR-4273 hsa-miR-429 hsa-miR-449a hsa-miR-449b-3p hsa-miR-515-3p hsa-miR-519e-3p hsa-miR-548a-3p hsa-miR-548e-3p hsa-miR-548f-3p
hsa-miR-548g-3p hsa-miR-548x-3p hsa-miR-590-3p hsa-miR-888-3p hsa-miR-936 hsa-miR-944
